CEBPE-associated autoinflammation-immunodeficiency-neutrophil dysfunction syndrome
Homo sapiens, Orphanet rare diseases and associated genes

A rare genetic autoinflammatory syndrome with immune deficiency characterized by a combination of autoinflammation, immunodeficiency, and neutrophil dysfunction, as well as mild bleeding diathesis. Patients present recurrent attacks of abdominal pain, high fever, and systemic inflammation lasting four to five days and occurring every few weeks. Attacks may be accompanied by nailbed, tongue, submandibular, and gluteal abscesses, intra-abdominal granulomas, pyoderma gangrenosum, and buccal ulcerations. Frequent episodes of purulent paronychia, superficial skin and mucosal infections, and purulent upper respiratory tract infections have also been reported.

Identifier: ORPHA:566067
Parent terms: is a Autoinflammatory syndrome with immune deficiency; is a Hereditary periodic fever syndrome

Associated genes (1):
- CEBPE (CCAAT enhancer binding protein epsilon): disease-causing germline mutation(s) (gain of function), PMID:31201888
